Phenotype: tracheal lumen
Species: Drosophila melanogaster
Database: FlyBase phenotype annotations (phenotypic class, or the anatomical structure affected)
Description: Lumen of the trachea.
Identifier: FBbt:00007410
Parent terms: is a anatomical space

Genes whose perturbation gives this phenotype (22):
- wus (wurst): wus<G0162> (embryonic stage) PMID:37872795
- Rab5 (Rab5): Rab5<2> (somatic clone) PMID:25065756
- Syb (Synaptobrevin): Syb<144> (embryonic stage) PMID:37992718; Syb<25-77> (embryonic stage) PMID:37992718
- aop (anterior open): aop<O199> PMID:23444354
- btsz (bitesize): btsz<J5-2> (embryonic stage) PMID:37992718
- shot (short stop): shot<3> (embryonic stage) PMID:33112231; shot<k03405> (embryonic stage) PMID:33112231; shot<ΔEGC> (embryonic stage) PMID:33112231
- Rca1 (Regulator of cyclin A1): Rca1<G012> (embryonic stage, increased number) PMID:33112231
- stac (staccato): stac<3B20> (embryonic stage) PMID:37992718
- tsr (twinstar): tsr<N121> (somatic clone) PMID:25065756
- Zpr1 (Zpr1): Zpr1<31ZZ> (somatic clone) PMID:23029159
- Syt1 (Synaptotagmin 1): Syt1<T77> (embryonic stage) PMID:37992718; Syt1<k05909> (embryonic stage) PMID:37992718; Syt1<N6> (embryonic stage) PMID:37992718
- Np (Notopleural): Np<P6> (embryonic stage) PMID:37872795
- crp (cropped): crp<k10415> PMID:25888431
- dor (deep orange): dor<8> (embryonic stage) PMID:37992718
- garz (gartenzwerg): garz<R1044> PMID:22349697; garz<Δ137> (embryonic stage) PMID:22302994
- TSG101 (Tumor susceptibility gene 101): TSG101<2> (embryonic stage) PMID:37992718
- bs (blistered): bs<03267> (embryonic stage) PMID:33112231
- Egfr (Epidermal growth factor receptor): Egfr<f24> PMID:23029159; Egfr<f2> PMID:23029159; Egfr<k05115> PMID:23029159
- pio (piopio): pio<17C> (embryonic stage) PMID:37872795; pio<5M> (embryonic stage) PMID:37872795
- tyn (trynity): tyn<2> (larval stage) PMID:30576352; tyn<1> (larval stage) PMID:30576352; tyn<1> (late embryonic stage) PMID:30576352; 1 more
- Syx1A (Syntaxin 1A): Syx1A<Δ229> (embryonic stage) PMID:37992718
- Rop (Ras opposite): Rop<G27> (embryonic stage) PMID:37992718
